diamine N-acetyltransferase activity
Mus musculus, miEAA, miRPathDB GO Molecular function mature

microRNAs (4):
mmu-miR-5110, mmu-miR-5124a, mmu-miR-540-5p, mmu-miR-764-3p
